# monoatomic ion homeostasis

Organism: Gallus gallus
Source: Gene Ontology annotations
Aspect: biological process
Evidence codes: IBA biological aspect of ancestor; IEA electronic annotation; TAS traceable author statement

Any process involved in the maintenance of an internal steady state of monoatomic ions within an organism or cell. Monatomic ions (also called simple ions) are ions consisting of exactly one atom.

Genes annotated directly (6):
- WNK2 (WNK lysine deficient protein kinase 2): involved in, IBA
- OVAL (ovalbumin (SERPINB14)): involved in, TAS PMID:1942038
- WNK4 (WNK lysine deficient protein kinase 4): involved in, IBA; IEA
- WNK1 (WNK lysine deficient protein kinase 1): involved in, IBA
- KLHL3 (kelch like family member 3): involved in, IBA; IEA
- SLC4A11 (solute carrier family 4 member 11): involved in, IBA; IEA

Further genes annotated to more specific terms (280):
LOC422276, SCNN1B, EDN2, RYR3, SLC9A2, SLC9A3, ITPR3, LOC101748756, ATP1A2, FGF23, SELENOK, SLC1A1, ATP6AP2, MCU, CNNM4, CYB561A3, PPT1, SLC35G1, GDF2, TMEM199, ATP6V0A2, TMC6, BMP2, NPTN, SLC30A7,
RAP1GDS1, UNC80, DRD4, CA2, KCNQ1, TMEM94, CDH5, ATP12A, ATP13A5, ATP2B4, PACS2, CALB2, SLC4A8, SMDT1, AFG3L2, TGM2, LAMP2, SLC39A6, VPS54, TMPRSS6, ATP1A1, FRRS1, TRPC7, SCNN1D, SLC9A9,
ATP6V0A4, TF, A0A8V0ZBY8, SLC4A10, MAIP1, ATP6V1A, RAB38, LETM1, ATP2A3, ATP13A4, OCA2, KCNK16, TMEM203, ATP6V0D1, SLC30A8, CACNA1D, CCDC47, SLC8B1, TRPC4, TMEM9, ACO1, VMA21, KCTD17, ATP6V1B2, SLC9A8,
TMEM165, SLC24A2, ANXA11, CHRNA7, TMCO1, STC2, SLC24A5, SLC4A9, ANXA13, YWHAE, TMEM87B, ATP2A1, RAB20, LOC100859230, CALCA, BAK1, ABCC6, PDZD8, NT5E, SLC9A4, RHAG, SLC7A11, COX11, CALB1, STC1,
STK39, SLC9A7, MICU2, ATP6AP1, ROGDI, SLC39A9, SLC41A1, SLC40A1, MINPP1, CYBRD1, CASR, SLC4A3, HMOX1, ATP13A2, CAV2, THADA, ALPL, PKHD1, GPHRB, SLC4A5, IREB2, RHCG, CACNB2, ANKRD9, TPCN2,
HSP90B1, RMDN3, ABCB7, HEPH, MT3, SLC9A6, RAB7A, SLC39A8, HEPHL1, EDN3, ATP1B3, ATP1A3, ANXA1, ATP7B, TCIRG1, TRPA1, ANKH, ISCU, A0A8V0YTP2, CYB561, MICU3, CASQ2, DHRS7C, CISD1, TRPV4,
SLC30A10, CNNM2, COX16, SLC4A2, CAV1, CBWD1, MCUB, SLC39A10, CAV3, SLC8A2, TRPC3, TMEM175, FBXL5, SLC24A1, TRPC6, CFTR, A0A8V0YWF9, ATP13A1, CACNB4, LAMP1, PSEN1, ATP1B1, PICALM, SLC26A3, KCNJ13,
ANXA8L1, ATP6V1H, ATP2B1, UBE3A, RAB39A, SELENON, STOML2, HVCN1, RGN, A0A8V0X7R9, KCNA1, MCUR1, SLC24A3, MYC, CLCC1, OSBPL2, HCRTR2, ANXA4, WFS1, ATP6AP1L, FTH1, SLC4A1, SYNPO, TRPC5, SLC45A2,
ITPR1, ATP2C1, PTH, A0A8V0ZVA9, ATP6V0D2, CA12, PLN, ATP2C2, BMP6, SLC9A1, RYR2, FTL, ATP6V0A1, CLN6, COMMD1, PDK4, CHERP, EGLN1, STIM2, VAPB, STIM1, NPPC, GCM2, KCTD7, ANXA10,
TMEM163, SLC39A5, B2M, CLN5, SLC39A13, SLC11A1, SLC4A7, CP, A0A8V0Y3Y6, ANXA2, ATP2A2, KCNH1, ATP6V1G1, SLC30A1, CDH23, SLC12A5, TFRC, CIB3, ANXA6, ATP2B2, EDNRB, SLC30A5, A0A8V0YBI2, MT4, CD40,
ARF1, MCOLN1, HERPUD1, SLC24A4, ANXA5, SLC11A2, SLC9A5, SV2B, SCNN1A, SCNN1G, NCOA4, SLC30A9, TM9SF4, SMAD5, KCNMA1, ASPH, SLC39A12, ATP7A, GLRX3, CNNM1, ATP6V1D, ANXA7, PSEN2, NUBP1, SLC26A6,
DMTN, SCARA5, CHP1, KCNH2, ATP5B

Identifier: GO:0050801
Parent terms: is a chemical homeostasis
Child terms with annotated genes: intracellular monoatomic ion homeostasis (252); monoatomic cation homeostasis (278); monoatomic anion homeostasis (5)
